ecdysone biosynthetic process
Drosophila melanogaster, Gene Ontology annotations

The chemical reactions and pathways resulting in the formation of ecdysone, (22R)-2-beta,3-beta,14,22,25-pentahydroxycholest-7-en-6-one, an ecdysteroid found in insects.

Identifier: GO:0006697
Synonyms: ecdysone anabolism; ecdysone biosynthesis; ecdysone formation; ecdysone synthesis
Parent terms: is a ecdysone metabolic process; is a sterol biosynthetic process; is a ecdysteroid biosynthetic process; is a secondary alcohol biosynthetic process
Aspect: biological process
Evidence codes: IDA direct assay; IMP mutant phenotype; TAS traceable author statement

Genes annotated directly (12):
- Cyp6t3 (Cytochrome P450 6t3): involved in, IMP PMID:21980261
- dib (disembodied): involved in, IMP PMID:10976044; IDA PMID:12177427
- ecd (ecdysoneless): involved in, TAS PMID:11900466
- Marf (Mitochondrial assembly regulatory factor): involved in, IMP PMID:25313867
- mld (molting defective): involved in, IMP PMID:15882578
- phtm (phantom): involved in, IDA PMID:15350618; IMP PMID:24373956
- sad (shadow): involved in, IDA PMID:12177427
- spo (spook): involved in, IMP PMID:16949568; IMP PMID:25344753
- spok (spookier): involved in, IMP PMID:16949568
- sro (shroud): involved in, IMP PMID:20501590
- usp (ultraspiracle): involved in, IMP PMID:25421296
- woc (without children): involved in, IMP PMID:10993670
